# ZNF331 (zinc finger protein 331)

Organism: Homo sapiens
Source: ChEA3 tissue library, pancreas
Content: genes co-expressed with the factor in samples of this tissue

Co-expressed genes (299):
AC005105.2, PDK4, APOH, GC, PNPLA8, STK32B, ABCB1, BICD1P1, KLKB1, TULP4, IL9RP2, MRC1, STX12, RAB39A, ATP5MC1P1, PDE4D, CEP85L, TOR1AIP1, GRM8, CREM, R3HCC1L, RP11-358N4.6, GPBP1, SNTG2, IL36R,
RP11-101B14.1, CEP97, SLC7A14, FAM171B, SCG5, PITHD1, EIF3KP1, CRY1, NOX5, ZDBF2, ZNF460, RAB21, ZBTB43, ZSCAN12P1, DYNLT3, EAF1, ZNF570, MAP3K4, PALLD, DNAL1, SP4, ZBTB21, ZNF165, SPATA7, SNIP1,
TENT5A, SOCS5P3, VN1R11P, PALS2, SNTG1, EML5, SDE2, ZNF451, CSRNP1, RP1-131F15.2, IL6R, RP11-26F2.2, RBM39, ZNF264, KLHL11, NUP210L, CLK1, RGS22, BTBD8, EXOC8, SLC25A18P1, ZNF554, DNAJC27, ZNF776, PPP4R2,
ZNF304, ZNF10, MSANTD4, ZNF483, ZNF555, FNDC3CP, ZNF548, ULK4, AMPD3, SAXO2, PTBP2, CNTN1, OR10H3, CTD-2151A2.2, THAP9, TMEM39A, NIM1K, BCLAF1, F10, SULT4A1, EIF4A3P1, FBXO36, CCDC178, C9orf72, HLCS,
RUFY3, DNAH7, PRMT9, OSCP1, HOMER1, ZNF441, EPC1, CCDC181, HECTD2, IFT57, DOP1A, CACNB2, DYRK1A, RNF180, RLF, MAPK8, IBTK, POLK, UBE3A, LIN7C, HAPSTR1, ZNF24, ZNF90P2, RPP14, ZC3H12C,
GALNT13, BAG5, RP11-293G6__B.8, CFAP210, NKIRAS1, PRXL2C, GARIN4, GADD45A, GCNA, RP11-367O10.1, MR1, PCDH17, RFPL3S, FAM135A, RAF1P1, CTD-2554C21.2, RNF150, PLA2G4C, RANBP6, PKIA, SEC22C, ABTB3, RP11-472I20.6, MCHR1, ZBTB10,
ZNF543, AK4P2, ZNF136, GPR79P, UBL3, PELO, UTP23, LRP2BP, FAM169A, KY, ARHGAP5, SEMA3E, WDR33, GPATCH2L, MAPK10, MYNN, DDX24, SLC71A1, TMEM167B, TAS2R46, USP16, ZNF491, TSPYL2, RFK, NECAP1,
ACMSD, AC119403.1, NRIP1, MAST4, BIRC6, UBE2W, DYNC1I1, GCC1, TOGARAM1, CPQ, KCNK10, ZNF418, RASGEF1B, COQ10B, AC006022.4, ANKRD49, LHFPL4, KCNIP1, PTPN2P2, SGK3, DIP2C-AS1, CDH18, GZF1, IPMK, PRKCE,
RP11-14N4.1, ZNF23, SLC25A25, ST7, ZNF639, UGGT2, HERC1, RNF141, RIMS2, DNTTIP2, ZNF410, ELF2, TMEM196, CLU, NRXN1, ZNF439, RAB3GAP1, CREB5, SGSM1, ISCA1, SUCO, CAMK2G, FSTL5, FAM135B, RP11-353J17.3,
MIB1, ZNF557, TYW2, OR6C7P, KANSL1L, IFRD1, ICA1L, HIGD1AP15, AC026369.1, ANKRD42, RBM11, PLEKHF2, CDKL4, CYLD, KDM4C, FSD1L, SDC2, OR1A2, MATR3, COG3, AFTPH, FBXO42, ARIH2, GRIK2, HSPA4L,
CFAP70, FBXL5, ZRANB1, SLC35F4, RGPD6, MBOAT4, KLHL15, TMF1, NPAS3, CGRRF1, TVP23B, ZNF778, IMPA1P1, LL22NC03-80A10.11, USP38, KB-1027C11.4, FNDC3A, RBM44, UBE2D3, CDC42EP3P1, H3-3B, CDS2, DSCAM, SPATA31G1, RP11-57K17.1,
RETREG1, DRC5, ELL2, ZNF844, FAM204A, ZNF525, ZNF329, CHMP1B, TMEM132D, RP11-296L22.7, ZBTB6, ZNF433, OR2AT2P, ASTN1, ASNSD1, CCDC186, MATCAP2, ASAH1, ZNF267, ZNF468, IL13RA2, TBK1, STAT4, ODAD4
